Structure: ABalaaappr
Species: Caenorhabditis elegans
Database: WormBase anatomy annotations
Description: embryonic cell
Identifier: WBbt:0006029
Parent terms: is a embryonic cell

Genes expressed here (5):
- attf-4 (AT hook-containing protein attf-4): WBPaper00040986
- hcp-3 (Histone H3-like centromeric protein hcp-3): uncertain, WBPaper00005281
- fkh-4 (Forkhead box protein fkh-4): WBPaper00040986
- elt-6 (Transcription factor elt-6): WBPaper00004833
- egl-18 (Putative transcription factor egl-18): WBPaper00004833
